Organism: Homo sapiens
Source: miEAA, NPInter mature

microRNAs (1):
- hsa-miR-532-3p

microRNA set: NONHSAG022358
